# Disintegrin, conserved site

Organism: Homo sapiens
Source: Harmonizome dataset InterPro Predicted Protein Domain Annotations
Set type: protein domain
Association: protein-protein domain associations by sequence similarity to domain signatures
Measurement: association by computational motif search

Genes (16):
ADAM11 ADAM12 ADAM18 ADAM19 ADAM2 ADAM20 ADAM21 ADAM22 ADAM28 ADAM29 ADAM30 ADAM32 ADAM33 ADAM7 ADAM8 ADAM9

Link: https://www.ebi.ac.uk/interpro/entry/IPR018358
